FUT4
Homo sapiens, miEAA, miRTarBase mature

microRNAs (26):
hsa-miR-383-3p, hsa-miR-130a-5p, hsa-miR-199a-3p, hsa-miR-338-3p, hsa-miR-3143, hsa-miR-10a-3p, hsa-miR-516a-3p, hsa-miR-23a-3p, hsa-miR-224-3p, hsa-miR-489-3p, hsa-miR-23c, hsa-miR-516b-3p, hsa-miR-4530, hsa-miR-519e-5p, hsa-miR-5586-5p, hsa-miR-3913-3p, hsa-miR-493-5p, hsa-miR-7162-5p, hsa-miR-515-5p, hsa-miR-136-5p, hsa-miR-6885-3p, hsa-miR-2115-5p, hsa-miR-5571-5p, hsa-miR-23b-3p, hsa-miR-3662,
hsa-miR-3977
